Organism: Homo sapiens
Source: miEAA, miRPathDB GO Biological process mature

microRNAs (2):
- hsa-miR-9-3p
- hsa-miR-9-5p

microRNA set: peristalsis
